microRNA set: circ0001429
Species: Homo sapiens
Database: miEAA, NPInter mature

microRNAs (1):
- hsa-miR-205-5p
